metal resistance: decreased (copper(2+) sulfate)
Candida albicans SC5314, Candida Genome Database phenotype annotations

Parent terms: is a metal resistance: decreased

Genes whose perturbation gives this phenotype (1):
- MRS4 (Fe(2+) transporter): null, homozygous diploid, classical genetics PMID:22846114
